platelet activation
Canis lupus familiaris, Gene Ontology annotations

A series of progressive, overlapping events triggered by exposure of the platelets to subendothelial tissue. These events include shape change, adhesiveness, aggregation, and release reactions. When carried through to completion, these events lead to the formation of a stable hemostatic plug.

Identifier: GO:0030168
Synonyms: blood coagulation, platelet activation
Parent terms: is a cell activation; part of blood coagulation
Child terms with annotated genes: platelet aggregation (21)
Aspect: biological process
Evidence codes: IBA biological aspect of ancestor; IEA electronic annotation; ISS sequence or structural similarity

Genes annotated directly (3):
- CD40LG (CD40 ligand): involved in, ISS; IEA
- F2 (coagulation factor II, thrombin): involved in, IBA; IEA
- VWF (von Willebrand factor): involved in, IEA; ISS

Genes annotated directly: involved in, IEA (14):
RASA3, ADRA2A, ADRA2B, F2RL3, P2RY1, RAP2B, F2R, FGA, BLOC1S3, AXL, CTSG, ADRA2C, FGB, FGG

Further genes annotated to more specific terms (17):
- ANGPTL6 (angiopoietin like 6)
- BLOC1S4 (biogenesis of lysosomal organelles complex 1 subunit 4)
- ENTPD1 (ectonucleoside triphosphate diphosphohydrolase 1)
- FERMT3 (FERM domain containing kindlin 3)
- FGL1 (fibrinogen like 1)
- FGL2 (fibrinogen like 2)
- FIBP (FGF1 intracellular binding protein)
- GATA1 (GATA binding protein 1)
- ITGB3 (integrin subunit beta 3)
- P2RY12 (purinergic receptor P2Y12)
- PDGFRA (platelet derived growth factor receptor alpha)
- PEAR1 (platelet endothelial aggregation receptor 1)
- SLC6A4 (solute carrier family 6 member 4)
- STXBP3 (syntaxin binding protein 3)
- TUBB1 (tubulin beta 1 class VI)
- TYRO3 (TYRO3 protein tyrosine kinase)
- UBASH3B (ubiquitin associated and SH3 domain containing B)
